Kinase: MAPK9 (mitogen-activated protein kinase 9)
Organism: Homo sapiens
Source: KEA3, mentha library
Content: binding partners from mentha

Interacting proteins (134):
PPARG, LZTS1, SH3BP5, MED12L, NCF1, SMCO3, MAPK8, MAPK8IP3, XPNPEP1, DUSP4, FOS, ITGB3BP, ZNF414, SF3B4, DTX3, DHX33, FTH1, SPTAN1, HMGCS1, DUSP19, CASP3, STK25, DUSP14, CTBP1, CDC42,
PKN1, MAP3K10, CEP44, DUSP8, TEX11, CCDC120, ELK1, MAP3K1, MAPK9, ZFC3H1, MEOX1, NFATC4, MAP2K4, NFE2L2, WNT7A, MCRS1, ACP5, DUSP16, LNX1, ZNF138, SHMT1, MLIP, TOB1, DUSP10, SDCBP,
CDC25C, L3MBTL3, ZBTB25, ARRB2, RSPO4, HDAC9, AHI1, H1-5, MFN2, LHX3, GSC2, BCL2L1, RASL10B, LAMA1, PKP3, EFHC2, ZNF559, TAFA3, CDC25B, CCDC33, LRRC56, TULP3, TP53, PBX4, JUNB,
GFAP, CSNK1E, DSG4, MAP2K7, TRAF2, POU6F2, PRKDC, JUN, IHO1, AKT1, MAPK8IP2, NHSL2, LNX2, CTNNB1, PIK3R1, STIL, GRB2, BCL10, MAPK8IP1, LMAN2, ARRB1, PICK1, SEC13, ENKD1, REXO1L1P,
DUSP1, CDC16, XPO7, SSU72, PAX5, MACF1, MAPK10, CBLL2, WDR62, GOLGA6A, CLU, ATF2, NFATC2, TUSC2, ZFTRAF1, SCLT1, SERPINB5, DCX, KLHL8, CDT1, NFATC3, LRRC15, CEP126, MAPKAPK5, SAXO1,
JUND, ZNHIT1, RHPN1, HDAC1, PRKD1, KPNA3, EGFR, IRF3, ZC2HC1C
